# regulation protein catabolic process at postsynapse

Organism: Homo sapiens
Source: SynGO expert annotations, shown on human orthologs

Genes annotated directly (15):
- EGLN1 (egl-9 family hypoxia inducible factor 1): (Intact tissue, Cultured neurons, Genetic transformation, RNAi / shRNA, Antibody, Confocal, Western blot, Biochemical fractionation) PMID 26972007
- VHL (von Hippel-Lindau tumor suppressor): (Intact tissue, Cultured neurons, Non-neuronal tissue, Genetic transformation, RNAi / shRNA, Over-expression, Confocal, Western blot, Biochemical fractionation) PMID 26972007
- TRAF6 (TNF receptor associated factor 6): (Cultured neurons, RNAi / shRNA, Western blot) PMID 28973854
- PIN1 (peptidylprolyl cis/trans isomerase, NIMA-interacting 1): (Intact tissue, Cultured neurons, RNAi / shRNA, Antagonist / agonist, Antibody, Confocal, Western blot, Biochemical fractionation) PMID 28458925
- UBE2V1 (ubiquitin conjugating enzyme E2 V1): (Cultured neurons, RNAi / shRNA, Western blot) PMID 28973854
- MIB2 (MIB E3 ubiquitin protein ligase 2): (Cultured neurons, Non-neuronal tissue, Antibody, Confocal, IP + WB/MSMS) PMID 17962190
- PLK2 (polo like kinase 2): (Non-neuronal tissue, Cultured neurons, Over-expression, Antibody, Confocal, Western blot, IP + WB/MSMS, Y2H) PMID 14576440
- CUL3 (cullin 3): (Cultured neurons, Non-neuronal tissue, Genetic transformation, Over-expression, Confocal, Western blot, Biochemical fractionation) PMID 17062563
- UBE2N (ubiquitin conjugating enzyme E2 N): (Cultured neurons, RNAi / shRNA, Western blot) PMID 28973854
- TRIM3 (tripartite motif containing 3): (Cultured neurons, Non-neuronal tissue, RNAi / shRNA, Over-expression, Confocal, Western blot, Biochemical fractionation) PMID 20352094
- NEDD4L (NEDD4 like E3 ubiquitin protein ligase): (Cultured neurons, Over-expression, IP + WB/MSMS, Western blot) PMID 28212375
- CYLD (CYLD lysine 63 deubiquitinase): (Cultured neurons, RNAi / shRNA, Over-expression, Western blot) PMID 28973854
- CBLB (Cbl proto-oncogene B): (Cultured neurons, Antibody, Confocal) PMID 32606037
- NEDD4 (NEDD4 E3 ubiquitin protein ligase): (Cultured neurons, RNAi / shRNA, Over-expression, Confocal, Electrophysiology, Western blot) PMID 21148011
- KLHL17 (kelch like family member 17): (Cultured neurons, Non-neuronal tissue, RNAi / shRNA, Over-expression, Confocal) PMID 17062563

Identifier: GO:0140252
Parent terms: under protein catabolic process at postsynapse
